Disease: Asthenopia
Species: Homo sapiens
Database: Rat Genome Database disease ontology annotations
Description: Term generally used to describe complaints related to refractive error, ocular muscle imbalance, including pain or aching around the eyes, burning and itchiness of the eyelids, ocular fatigue, and headaches.
Identifier: DOID:9003610
Synonyms: accommodative strain; Eye Fatigue; Eyestrain; visual fatigue
Parent terms: is a eye disease
Evidence codes: ISO sequence orthology

Genes annotated directly (1):
- IL10 (interleukin 10): ISO PMID:20415740
